# TCELL CYTOKINE INDUCED IL4ONLY

Organism: Homo sapiens
Source: SignatureDB (Staudt laboratory)

Genes (6):
CAMK2D, EEIG2, HOMER2, IL4R, MAL, SPINT2
